Disease: chronic recurrent multifocal osteomyelitis
Species: Mus musculus
Database: Alliance of Genome Resources disease annotations
Description: An osteomyelitis characterized by multiple foci of painful swelling of bones, mainly in the metaphyses of the long bones, in addition to the pelvis, the shoulder girdle and the spine.
Identifier: DOID:0060645
Synonyms: chronic multifocal osteomyelitis; chronic osteomyelitis; CMO; CRMO
Parent terms: is a spinal disease; is a osteomyelitis
Child terms with annotated genes: Majeed syndrome (1); interleukin-1 receptor antagonist deficiency (1)
Evidence codes: IEA electronic annotation; TAS traceable author statement

Associated genes (2):
- Pstpip2 (proline-serine-threonine phosphatase-interacting protein 2): implicated, TAS (Pstpip2<cmo>) PMID:16122996; TAS (Pstpip2<cmo>) PMID:10678414
- Il1r1 (interleukin 1 receptor, type I): implicated via orthology, IEA based on IL1R1 (Hsa)

Further genes annotated to more specific terms (2):
Lpin2 Il1rn
